# Meckel syndrome 6

Organism: Homo sapiens
Source: Rat Genome Database disease ontology annotations
Evidence codes: EXP inferred from experiment; IAGP association of genotype and phenotype

A Meckel syndrome that has material basis in an autosomal recessive mutation of the CC2D2A gene on chromosome 4p15.32.

Genes annotated directly (3):
- CEP290 (centrosomal protein 290): IAGP from ClinVar PMID:16682970; IAGP from ClinVar PMID:25741868
- TCTN2 (tectonic family member 2): IAGP from ClinVar; IAGP from ClinVar PMID:16199547
- CC2D2A (coiled-coil and C2 domain containing 2A): EXP from CTD; IAGP from ClinVar; IAGP from OMIM; 13 more

Identifier: DOID:0070120
Synonyms: Meckel-Gruber syndrome, type 6; Meckel syndrome, type 6; MKS6
Parent terms: is a Meckel syndrome; is a polycystic kidney disease; is a Encephalocele
